Curated Gene Ontology annotations of one organism
Evidence codes: EXP inferred from experiment; ISS sequence or structural similarity

DNA damage response, signal transduction by p53 class mediator (biological process, GO:0030330)
- ATRX (Chromatin remodeler ATRX): involved in, ISS

G protein-coupled receptor signaling pathway (biological process, GO:0007186)
- FSHR (Follicle-stimulating hormone receptor): involved in, ISS

brain development (biological process, GO:0007420)
- BGLAP (Osteocalcin): involved in, ISS

cellular response to follicle-stimulating hormone stimulus (biological process, GO:0071372)
- FSHR: involved in, ISS

cellular response to hydroxyurea (biological process, GO:0072711)
- ATRX: involved in, ISS

cellular response to insulin stimulus (biological process, GO:0032869)
- BGLAP: involved in, ISS

chromatin organization (biological process, GO:0006325)
- ATRX: involved in, ISS

cognition (biological process, GO:0050890)
- BGLAP: involved in, ISS

female gonad development (biological process, GO:0008585)
- NR5A1 (Steroidogenic factor 1): involved in, ISS

follicle-stimulating hormone signaling pathway (biological process, GO:0042699)
- FSHR: involved in, ISS

glucose homeostasis (biological process, GO:0042593)
- BGLAP: involved in, ISS

learning or memory (biological process, GO:0007611)
- BGLAP: involved in, ISS

mRNA splicing, via spliceosome (biological process, GO:0000398)
- SNRPB (Small nuclear ribonucleoprotein-associated protein B'): involved in, ISS

male gonad development (biological process, GO:0008584)
- NR5A1: involved in, ISS

male meiotic nuclear division (biological process, GO:0007140)
- ASZ1 (Ankyrin repeat, SAM and basic leucine zipper domain-containing protein 1): involved in, ISS

mitochondrial electron transport, NADH to ubiquinone (biological process, GO:0006120)
- MT-ND1 (NADH-ubiquinone oxidoreductase chain 1): involved in, ISS

mitochondrial respiratory chain complex I assembly (biological process, GO:0032981)
- MT-ND1: involved in, ISS

necroptotic signaling pathway (biological process, GO:0097527)
- TNF (Tumor necrosis factor): involved in, ISS

negative regulation of bone development (biological process, GO:1903011)
- BGLAP: involved in, ISS

negative regulation of cell cycle G1/S phase transition (biological process, GO:1902807)
- TMSB4 (Thymosin beta-4): involved in, ISS

negative regulation of hematopoietic stem cell differentiation (biological process, GO:1902037)
- TMSB4: involved in, ISS

positive regulation of ERK1 and ERK2 cascade (biological process, GO:0070374)
- FSHR: involved in, ISS

positive regulation of apoptotic process (biological process, GO:0043065)
- TNF: involved in, ISS

positive regulation of gene expression (biological process, GO:0010628)
- NR5A1: involved in, ISS

positive regulation of neurotransmitter secretion (biological process, GO:0001956)
- BGLAP: involved in, ISS

positive regulation of nuclear cell cycle DNA replication (biological process, GO:0010571)
- ATRX: involved in, ISS

positive regulation of phosphatidylinositol 3-kinase/protein kinase B signal transduction (biological process, GO:0051897)
- FSHR: involved in, ISS

positive regulation of telomere maintenance (biological process, GO:0032206)
- ATRX: involved in, ISS

positive regulation of transcription by RNA polymerase II (biological process, GO:0045944)
- ATRX: involved in, ISS

regulation of testosterone biosynthetic process (biological process, GO:2000224)
- BGLAP: involved in, ISS

replication fork processing (biological process, GO:0031297)
- ATRX: involved in, ISS

sex determination (biological process, GO:0007530)
- NR5A1: involved in, ISS

spermatogenesis (biological process, GO:0007283)
- ASZ1: involved in, ISS

spliceosomal snRNP assembly (biological process, GO:0000387)
- SNRPB: involved in, ISS

subtelomeric heterochromatin formation (biological process, GO:0031509)
- ATRX: involved in, ISS

transposable element silencing (biological process, GO:0010526)
- ASZ1: involved in, ISS

type B pancreatic cell proliferation (biological process, GO:0044342)
- BGLAP: involved in, ISS

vascular endothelial growth factor production (biological process, GO:0010573)
- TNF: involved in, ISS

SMN-Sm protein complex (cellular component, GO:0034719)
- SNRPB: part of, ISS

U1 snRNP (cellular component, GO:0005685)
- SNRPB: part of, ISS

U2-type catalytic step 2 spliceosome (cellular component, GO:0071007)
- SNRPB: part of, ISS

U2-type precatalytic spliceosome (cellular component, GO:0071005)
- SNRPB: part of, ISS

U2-type spliceosomal complex (cellular component, GO:0005684)
- SNRPB: part of, ISS

U4 snRNP (cellular component, GO:0005687)
- SNRPB: part of, ISS

U4/U6 x U5 tri-snRNP complex (cellular component, GO:0046540)
- SNRPB: part of, ISS

U7 snRNP (cellular component, GO:0005683)
- SNRPB: part of, ISS

chromosome, telomeric region (cellular component, GO:0000781)
- ATRX: located in, ISS

cytoplasm (cellular component, GO:0005737)
- BGLAP: located in, ISS

cytosol (cellular component, GO:0005829)
- PGK1 (Phosphoglycerate kinase 1): located in, ISS
- SNRPB: located in, ISS

extracellular region (cellular component, GO:0005576)
- IL5 (Interleukin-5): located in, ISS
- BGLAP: located in, EXP PMID:6332627

membrane (cellular component, GO:0016020)
- FSHR: located in, ISS

methylosome (cellular component, GO:0034709)
- SNRPB: part of, ISS

mitochondrial inner membrane (cellular component, GO:0005743)
- MT-ND1: located in, ISS

mitochondrial matrix (cellular component, GO:0005759)
- PGK1: located in, ISS

nucleus (cellular component, GO:0005634)
- SNRPB: located in, ISS

pi-body (cellular component, GO:0071546)
- ASZ1: located in, ISS

plasma membrane (cellular component, GO:0005886)
- FSHR: located in, ISS

signaling receptor complex (cellular component, GO:0043235)
- FSHR: part of, ISS

ATP binding (molecular function, GO:0005524)
- PGK1: enables, ISS

NADH dehydrogenase (ubiquinone) activity (molecular function, GO:0008137)
- MT-ND1: enables, ISS

chromatin binding (molecular function, GO:0003682)
- ATRX: enables, ISS

follicle-stimulating hormone receptor activity (molecular function, GO:0004963)
- FSHR: enables, ISS

histone binding (molecular function, GO:0042393)
- ATRX: enables, ISS

hormone activity (molecular function, GO:0005179)
- BGLAP: enables, ISS

phosphoglycerate kinase activity (molecular function, GO:0004618)
- PGK1: enables, ISS

protein serine kinase activity (molecular function, GO:0106310)
- PGK1: enables, ISS

structural constituent of bone (molecular function, GO:0008147)
- BGLAP: enables, ISS

Organism: Notamacropus eugenii
